ATF4 (activating transcription factor 4)
Homo sapiens, ChEA3 tissue library, upper GI

Content: genes co-expressed with the factor in samples of this tissue

Co-expressed genes (300):
TRIB3, FAM53A, EMX1, SUMF2, MARS1, RP11-146E13.5, WARS1, RP11-274B21.4, TSSK6, SHMT2, PABPC1, RP11-577H5.5, PAX7, MTSS2, TSSK5P, PSAT1, RPL8, SLC3A2, TPD52L2, B4GALT5, PADI3, SLC7A5, NONO, CCDC71, VSTM5,
MMP14, ATP1A1, UCN, OASL, AARS1, EPHB4, YWHAZ, TVP23C-CDRT4, TP63, PFN1, ARHGDIA, ALG1L6P, POM121, RP4-734P14.4, VAX2, IRAK1, COL17A1, PKDREJ, RP11-216L13.17, CDC25B, TEX19, SLC1A5, BTBD16, ASS1, ISG15,
LY6E, KRT74, DUSP5P1, ITGA6, GEMIN8P4, ULBP3, MMP1, GJA3, CD44, GARS1, RP3-323B6.1, SH2D2A, EEF1A1P34, SSTR5, CCDC187, HOXD13, POTEF, MYC, YWHAG, LMNA, RP11-989E6.13, ESPNL, PPP1R26, RHEBL1, PPAN-P2RY11,
RP11-262H14.5, TRIM28, TEKTIP1, DDX60, CCNE1, PRNP, LGALS3BP, IRX2-DT, GPC1, PSME2P2, TRPC4AP, UCN2, SF1, EGFR, EIF4H, HOXD11, IFNL1, SLC9A3P2, ZNF572, RPL4P1, RP11-500M8.7, PDIA3, ATXN2L, ITGB4, LAMA5,
DDX5, XPOT, GTF2IP4, ATP5F1B, ST6GALNAC2, ELF4, HNRNPL, NEK2P4, MSN, HMX1, GAPDH, H1-0, LAMB3, SCD, AL021546.6, GANAB, RP11-104D3.2, AGRN, PCSK9, CHMP4B, ASNS, HNRNPA1P26, RP11-630I5.1, RPL7AP58, ALX4,
TAGLN2, CDH3, MYOF, KCNJ5-AS1, SLC25A5P5, HNRNPA3P12, RPSAP63, RAPGEF1, OXCT2, PKM, RP11-5P18.10, AJUBA, RUSF1, SLC39A1, NFE2L1, ARF3, XRCC6, RP11-434D2.11, MRPL49, CD276, H2BW1, ACKR3, VAV2, BNIP3P11, C1QL4,
SURF4, NECAB2, CAPN1, EEF1A1P16, DHX38, YWHAZP2, SNX5P1, ADGRG1, COL6A4P1, MT-CO1, SLC7A8, WNT3A, MROH6, YBX1, EN1, TMED10P2, ADAR, ABHD17AP4, INHA, TIGD3, CTSZ, KCNH4, ENTPD6, CCT3, PEDS1-UBE2V1,
TOP1MT, SOX15, HDGF, FOXM1, YWHAZP4, APH1A, RP11-343C2.11, TMEM250, AC018641.7, ISY1-RAB43, KLK14, TLX1, PSPH, SCDP1, SLC25A5, UBQLN1, ANXA2P1, ASNSP1, RP5-961K14.1, LPCAT1, PSPHP1, KRT8P13, TP53TG5, WNT10A, EEF1A1P29,
GAPDHP62, KRT5, RP11-603B24.2, MFN2, EIF5A, EIF4A1P10, RANGAP1, DDR1, RP11-565P22.6, IQCJ-SCHIP1, EIF5AP4, CHAC1, YTHDF1, ALDOA, SNRPFP1, TBL1Y, HOXC10, STK24P1, FSCN1, ASS1P11, SPR, KRT9, HSPE1-MOB4, GAPDHP38, RP11-244F12.1,
PRPS1P2, RCC2, PCK2, NOP2, OR9K1P, SETP14, IGFBP6, CALML6, HNRNPK, RTL9, NOLC1, SMG5, GABRD, APP, AC002310.11, HOXD9, CCT5, RPS2P5, WNT8B, LAMP1, HNRNPA3P10, AC090945.1, HOXD12, RPN2, CCAR2,
AHCY, OR7C2, HOXC9, EIF4A1P7, CENPB, G6PD, SSU72L2, OAS3, SENP3-EIF4A1, PSMD2, LHX3, XRCC6P2, EIF4G1, ARTN, ATIC, SSU72L5, BCAP31, AEN, GAPDHP69, MMP10, SLC39A14, RP11-815J4.7, MYH9, CRYBB2, ZNF512B,
RP11-676M6.1, ZNF890P, RP11-61N20.3, U2AF2, XRCC6P5, KRT8P14, UBQLN4P1, ZNF768, KRT8P18, BCAM, TPM3, MCM7, GART, MTX1LP, UBC, YBX1P2, RP11-382M14.1, RPL9P29, EEF1A1P26, CCT7, SRRM5, SAR1AP1, RP11-694I15.7, UGT1A3, HSFX1
